Organism: Caenorhabditis elegans
Source: Gene Ontology annotations
Aspect: biological process
Evidence codes: EXP inferred from experiment

Genes annotated directly (2):
- paxt-1 (Partner of xrn-2 protein 1): involved in, EXP PMID:24462208
- xrn-2 (5'-3' exoribonuclease 2 homolog): involved in, EXP PMID:24462208

Complexes and other annotated entities (1):
- xtbd-paxt-1 complex: involved in, EXP PMID:24462208

Further genes annotated to more specific terms (2):
- elb-1 (Ubiquitin-like domain-containing protein)
- lin-28 (Protein lin-28)

GO term: negative regulation of miRNA-mediated gene silencing
A process that decreases the rate, frequency, or extent of gene silencing by a microRNA (miRNA).
Identifier: GO:0060965
Synonyms: negative regulation of gene silencing by microRNA; negative regulation of gene silencing by miRNA
Parent terms: is a regulation of miRNA-mediated gene silencing; is a negative regulation of post-transcriptional gene silencing by regulatory ncRNA
Regulates: negatively regulates miRNA-mediated post-transcriptional gene silencing
Child terms with annotated genes: target-directed miRNA degradation (1); negative regulation of miRNA processing (1)
